Gene list: HP_ABNORMAL_FOURTH_TOE_MORPHOLOGY
Species: Homo sapiens
Database: MSigDB 2026.2.Hs, Human Phenotype Ontology
Description: Abnormal fourth toe morphology. An anomaly of the fourth toe. [https://orcid.org/0000-0002-0736-9199]
Exact source: HP:0010321

Members (12):
- BCOR (BCL6 corepressor)
- COG8 (component of oligomeric golgi complex 8)
- EOGT (EGF domain specific O-linked N-acetylglucosamine transferase)
- FRA10AC1 (FRA10A associated CGG repeat 1)
- HEPHL1 (hephaestin like 1)
- HOXA13 (homeobox A13)
- MAP3K20 (mitogen-activated protein kinase kinase kinase 20)
- NOG (noggin)
- PPP2R5D (protein phosphatase 2 regulatory subunit B'delta)
- RAB3GAP2 (RAB3 GTPase activating non-catalytic protein subunit 2)
- TBX5 (T-box transcription factor 5)
- ZRSR2 (zinc finger CCCH-type, RNA binding motif and serine/arginine rich 2)
